Organism: Mus musculus
Source: Gene Ontology annotations
Aspect: molecular function
Evidence codes: EXP inferred from experiment; IBA biological aspect of ancestor; IEA electronic annotation; ISO sequence orthology

Genes annotated directly (1):
- Oga (O-GlcNAcase): enables, EXP PMID:16517082; IEA; IBA; ISO

GO term: [protein]-3-O-(N-acetyl-D-glucosaminyl)-L-serine/L-threonine O-N-acetyl-alpha-D-glucosaminase activity
Catalysis of the reaction: 3-O-(N-acetyl-beta-D-glucosaminyl)-L-seryl/L-threonyl-[protein] + H2O = L-seryl//L-threonyl-[protein] + N-acetyl-D-glucosamine.
Identifier: GO:0102571
Parent terms: is a hydrolase activity, hydrolyzing O-glycosyl compounds; is a catalytic activity, acting on a protein
